Gene list: regulation of erythrocyte differentiation
Species: Homo sapiens
Database: Harmonizome dataset GO Biological Process Annotations
Description: Any process that modulates the frequency, rate or extent of erythrocyte differentiation. (Gene Ontology, GO_0045646)
Link: http://amigo.geneontology.org/amigo/term/GO:0045646
Set type: biological process
Association: gene-biological process associations from curated gene annotations
Measurement: association by literature curation

Genes (32):
- ARNT (aryl hydrocarbon receptor nuclear translocator)
- SPI1 (Spi-1 proto-oncogene)
- ZFPM1 (zinc finger protein, FOG family member 1)
- LMO2 (LIM domain only 2)
- HIF1A (hypoxia inducible factor 1 subunit alpha)
- KLF13 (KLF transcription factor 13)
- FOXO3 (forkhead box O3)
- MAPK14 (mitogen-activated protein kinase 14)
- HMGB2 (high mobility group box 2)
- RBFOX2 (RNA binding fox-1 homolog 2)
- STAT5B (signal transducer and activator of transcription 5B)
- ACVR1B (activin A receptor type 1B)
- GATA1 (GATA binding protein 1)
- ID2 (inhibitor of DNA binding 2)
- SENP1 (SUMO specific peptidase 1)
- ACVR2A (activin A receptor type 2A)
- KDM1A (lysine demethylase 1A)
- SMAP1 (small ArfGAP 1)
- MAFB (MAF bZIP transcription factor B)
- ETS1 (ETS proto-oncogene 1, transcription factor)
- LYN (LYN proto-oncogene, Src family tyrosine kinase)
- ANKRD54 (ankyrin repeat domain 54)
- ZNF16 (zinc finger protein 16)
- TAL1 (TAL bHLH transcription factor 1, erythroid differentiation factor)
- INHBA (inhibin subunit beta A)
- CDK6 (cyclin dependent kinase 6)
- ISG15 (ISG15 ubiquitin like modifier)
- LDB1 (LIM domain binding 1)
- NCKAP1L (NCK associated protein 1 like)
- HOXA5 (homeobox A5)
- STAT5A (signal transducer and activator of transcription 5A)
- GATA2 (GATA binding protein 2)
